GGGAGAA
Gallus gallus, miEAA, miRBase Seed family mature

microRNAs (2):
- gga-miR-6559-5p
- gga-miR-30c-2-3p
